GO term: mitochondrial calcium ion transmembrane transport
Species: Danio rerio
Database: Gene Ontology annotations
Description: The process in which a calcium ion (Ca2+) is transported across a mitochondrial membrane, into or out of the mitochondrion.
Identifier: GO:0006851
Synonyms: mitochondrial calcium transport
Parent terms: is a calcium ion transmembrane transport
Child terms with annotated genes: calcium import into the mitochondrion (9); calcium export from the mitochondrion (2)
Aspect: biological process
Evidence codes: IBA biological aspect of ancestor; IEA electronic annotation; ISS sequence or structural similarity

Genes annotated directly (3):
- mcu (mitochondrial calcium uniporter): involved in, ISS
- letm1 (leucine zipper and EF-hand containing transmembrane protein 1): involved in, ISS; IBA
- micu1 (mitochondrial calcium uptake 1): involved in, IEA; ISS

Genes annotated directly: involved in, IEA (5):
micu2, micu3a, micu3b, smdt1a, smdt1b

Further genes annotated to more specific terms (3):
- bcl2l16 (BCL2 like 16)
- mcur1 (mitochondrial calcium uniporter regulator 1)
- tmem65 (transmembrane protein 65)
